Organism: Homo sapiens
Source: Harmonizome dataset GeneRIF Biological Term Annotations
Set type: biological term
Association: gene-biological term associations from literature-supported statements describing functions of genes
Measurement: association by literature curation

Genes (18):
IL1B, C9orf72, SERPINA3, CHRNA7, APP, TP53, APOE, ADORA2A, BDNF, CASP3, CCL7, HTR2A, DLG4, MAPT, BCL2, ACE, NGF, SORL1

Gene set: amnestic
